Organism: Homo sapiens
Source: Harmonizome dataset Sanger Dependency Map Cancer Cell Line Proteomics
Set type: cell line
Association: gene-cell line associations by differential expression of genes across cell lines
Measurement: protein expression by mass spectrometry

Higher abundance (99):
- AHSA1 (activator of HSP90 ATPase activity 1)
- ALDOC (aldolase, fructose-bisphosphate C)
- ANAPC1 (anaphase promoting complex subunit 1)
- ASMTL (acetylserotonin O-methyltransferase like)
- ATIC (5-aminoimidazole-4-carboxamide ribonucleotide formyltransferase/IMP cyclohydrolase)
- ATXN10 (ataxin 10)
- BCL10 (BCL10 immune signaling adaptor)
- C1orf174 (chromosome 1 open reading frame 174)
- CAMKV (CaM kinase like vesicle associated)
- CCDC50 (coiled-coil domain containing 50)
- CCDC7 (coiled-coil domain containing 7)
- CHMP4A (charged multivesicular body protein 4A)
- CISD1 (CDGSH iron sulfur domain 1)
- CLUH (CLUH binding protein of NUMT mRNA)
- COL10A1 (collagen type X alpha 1 chain)
- COMMD2 (COMM domain containing 2)
- COMMD3 (COMM domain containing 3)
- COMMD8 (COMM domain containing 8)
- CRCP (CGRP receptor component)
- DOHH (deoxyhypusine hydroxylase)
- DSCC1 (DNA replication and sister chromatid cohesion 1)
- DSG3 (desmoglein 3)
- DUT (deoxyuridine triphosphatase)
- EEF1B2 (eukaryotic translation elongation factor 1 beta 2)
- EFR3A (EFR3 homolog A)
- EIF2D (eukaryotic translation initiation factor 2D)
- FN1 (fibronectin 1)
- FNBP1 (formin binding protein 1)
- GAPDH (glyceraldehyde-3-phosphate dehydrogenase)
- GINS3 (GINS complex subunit 3)
- GINS4 (GINS complex subunit 4)
- GMPPB (GDP-mannose pyrophosphorylase B)
- GRB2 (growth factor receptor bound protein 2)
- HEATR3 (HEAT repeat containing 3)
- HLA-DRB1 (major histocompatibility complex, class II, DR beta 1)
- HSP90AB2P (heat shock protein 90 alpha family class B member 2, pseudogene)
- HSPA8 (heat shock protein family A (Hsp70) member 8)
- IDI1 (isopentenyl-diphosphate delta isomerase 1)
- IMPDH2 (inosine monophosphate dehydrogenase 2)
- KATNAL2 (katanin catalytic subunit A1 like 2)
- LAP3 (leucine aminopeptidase 3)
- LCP1 (lymphocyte cytosolic protein 1)
- LSM6 (LSM6 homolog, U6 small nuclear RNA and mRNA degradation associated)
- LYSMD2 (LysM domain containing 2)
- MAPK3 (mitogen-activated protein kinase 3)
- MATN2 (matrilin 2)
- MBD2 (methyl-CpG binding domain protein 2)
- MFF (mitochondrial fission factor)
- MT-ATP6 (mitochondrially encoded ATP synthase 6)
- MTHFD1 (methylenetetrahydrofolate dehydrogenase, cyclohydrolase and formyltetrahydrofolate synthetase 1)
- NCAPH (non-SMC condensin I complex subunit H)
- NEK9 (NIMA related kinase 9)
- NFKB1 (nuclear factor kappa B subunit 1)
- NFKB2 (nuclear factor kappa B subunit 2)
- NME4 (NME/NM23 nucleoside diphosphate kinase 4)
- NSRP1 (nuclear speckle splicing regulatory protein 1)
- NT5DC1 (5'-nucleotidase domain containing 1)
- NUDCD3 (NudC domain containing 3)
- PCBP1 (poly(rC) binding protein 1)
- PDLIM1 (PDZ and LIM domain 1)
- PFAS (phosphoribosylformylglycinamidine synthase)
- PLS1 (plastin 1)
- PLS3 (plastin 3)
- POLR2I (RNA polymerase II subunit I)
- POLR2L (RNA polymerase II, I and III subunit L)
- PSMC1 (proteasome 26S subunit, ATPase 1)
- PSMC2 (proteasome 26S subunit, ATPase 2)
- PSMC4 (proteasome 26S subunit, ATPase 4)
- PSMC6 (proteasome 26S subunit, ATPase 6)
- PSME2 (proteasome activator subunit 2)
- RAD51C (RAD51 paralog C)
- RAP1A (RAP1A, member of RAS oncogene family)
- RBM3 (RNA binding motif protein 3)
- RNF181 (ring finger protein 181)
- RPL11 (ribosomal protein L11)
- RPL12 (ribosomal protein L12)
- RPL23 (ribosomal protein L23)
- RPL24 (ribosomal protein L24)
- RPL31 (ribosomal protein L31)
- RPLP2 (ribosomal protein lateral stalk subunit P2)
- RPS14 (ribosomal protein S14)
- RPS17 (ribosomal protein S17)
- RPS19 (ribosomal protein S19)
- RPS5 (ribosomal protein S5)
- SACK1H (scaffolding CK1 anchoring protein H)
- SERPINB9 (serpin family B member 9)
- SMC2 (structural maintenance of chromosomes 2)
- SMC4 (structural maintenance of chromosomes 4)
- SRA1 (steroid receptor RNA activator 1)
- SRCAP (Snf2 related CREBBP activator protein)
- STK4 (serine/threonine kinase 4)
- SUGT1 (SGT1 assembly cochaperone of MIS12 kinetochore complex)
- SURF4 (surfeit 4)
- SWAP70 (switching B cell complex subunit SWAP70)
- THOP1 (thimet oligopeptidase 1)
- TTC4 (tetratricopeptide repeat domain 4)
- UBE2R2 (ubiquitin conjugating enzyme E2 R2)
- UFM1 (ubiquitin fold modifier 1)
- VCP (valosin containing protein)

Lower abundance (99):
ABHD10 ALG11 ASL B3GAT3 BCAS1 BCL7C BNC1 C18orf63 CALU CANT1 CARS2 CDH3 CERS2 CHCHD3 CMC1 CNP CORO1B COX16 CSNK1A1 CTNND1 CTTNBP2NL CYB5R3 DDAH2 DDX31 DHRS7B
DYNLL2 EFL1 FAM177A1 FAM20B FAM3A FBRS GK GNA13 GNB4 GOLGA4 GPAA1 GRK6 GSTM1 HNRNPLL HSPB1 HTATIP2 IFT88 IMMT INTS2 KIFBP KMT2D LAMC3 LMAN2L LMNA LOC105374608
LOXL4 MGLL MGST1 MICA MPZL1 MRPS24 MTNAP1 MUL1 NEURL4 NOS1 NPC1 NR1I3 NUB1 PAIP2 PIGT PLOD3 PRAF2 PRDX2 PTPN18 PTPRA RBFA RHOT1 RNF130 ROCK2 RPAIN
RTN4 S100A6 SAMM50 SCAMP1 SCAMP3 SCIN SLC25A10 SLC25A11 SMPD4 SSBP1 STK3 STX10 SYTL1 TAF5 THNSL1 TMEM109 TMEM11 TMEM167A VPS13A VPS37B WDFY1 ZFTRAF1 ZNF185 ZNHIT6

Gene list: JiyoyeP-2003
Link: https://cellmodelpassports.sanger.ac.uk/passports/SIDM00808
